Organism: Homo sapiens
Source: Harmonizome dataset GO Biological Process Annotations
Set type: biological process
Association: gene-biological process associations from curated gene annotations
Measurement: association by literature curation

Genes (17):
BMP2, CAV3, DKK1, FGF3, FGF8, GJA1, GSK3A, HDAC2, LRP6, NOG, PI16, PRICKLE1, RBP4, SAV1, TBX5, TGFBR2, TP73

Set: negative regulation of cardiac muscle tissue development
Any process that stops, prevents, or reduces the frequency, rate or extent of cardiac muscle tissue development. (Gene Ontology, GO_0055026)
Link: http://amigo.geneontology.org/amigo/term/GO:0055026
